Organism: Homo sapiens
Source: Harmonizome dataset COSMIC Cell Line Gene Mutation Profiles
Set type: cell line
Association: gene-cell line associations by mutation of gene in cell line
Measurement: gene mutation by data aggregation

Genes (362):
ABCB11 ABCC9 ABTB3 ACAT1 ADAM29 ADAMTSL3 ADGRA1 AGBL4 AKAP13 AKAP6 ALDH1A1 ALKBH1 ANXA10 ANXA13 ARHGAP17 ARHGAP42 ARHGEF12 ARSI ASIC4 ATF7IP2 ATG10 ATG2B ATN1 ATP7B B3GNT5
BAHCC1 BCL9 BCS1L BICDL1 BNC2 BRD7 BRPF1 BRSK1 BRSK2 BTAF1 BTNL9 CACNA1H CAD CAPN14 CASP5 CCDC122 CCDC180 CCDC28B CCNK CCP110 CD151 CD19 CDH18 CDH23 CDK13
CDK8 CDK9 CEBPE CELSR2 CEP126 CER1 CHDH CHL1 CHORDC1 CHUK CNKSR1 CNN3 COG2 COG6 COL15A1 COX7B2 CPS1 CPXM1 CR1 CRYGB CTC1 CTSS CUEDC1 CYFIP1 CYP3A5
DAG1 DCST2 DDA1 DDX21 DDX55 DEPDC5 DHDH DHRS13 DMRTA1 DNAH17 DOCK2 DOCK4 DOCK7 DUOX1 DUOX2 EBF2 EFCAB7 EGF EIF4B EIF4G1 ELAPOR2 EMCN EMILIN3 ENAH ENPP5
EPB41L2 EPB41L4A EPHA2 EPHB2 EPS15L1 ERN1 ETS2 EXOC6B FAT1 FBN2 FDXR FGD5 FLG FNDC3B FOXF2 FRAS1 FRMD1 FRMD3 FRMD4A FSCN3 FUT6 GBF1 GBP2 GNB5 GOLGB1
GPC2 GPN3 GPR155 GRHL3 GRIP2 GTF3C5 GUCY2F H1-4 H2AZ2 H3C3 H4C11 HGFAC HLA-A HMGN3 HNRNPUL1 HTR3D IGSF10 IRX5 ITGAV ITGB3 KAT2A KBTBD6 KCNB2 KCNG1 KCNH8
KCNK17 KCNS2 KIAA1671 KIF26A KLF11 KLHL36 KMT2D KRT20 KRT80 KRT84 KRTAP15-1 KSR2 L1TD1 LAMA3 LAMB2 LCLAT1 LENG9 LILRB4 LIMK1 LIPE LLGL2 LRPPRC LRRC27 LYST MAD1L1
MAD2L2 MAGI1 MAGI2 MAGT1 MAML3 MAP4 MAST4 MC1R MCPH1 MDK MED12L METTL14 MICAL3 MIEF2 MLKL MMP19 MORC2 MPEG1 MPPED2 MRGPRG MROH7 MRPL34 MRPL46 MRPS35 MSH2
MSLNL MUC15 MUC16 MUC5AC MUC5B MYH8 MYO15A MYOG MYOM1 NARS2 NBEA NBEAL1 NEFH NFRKB NOVA1 OR1I1 OR2A7 OR4L1 OR9G1 PASK PCBP4 PCDH19 PCDHB13 PCSK9 PELP1
PHIP PIK3C2B PIK3C3 PKN3 PLA2G4F PLEKHA5 PNN POC1B POLQ POTEE PPARGC1A PRAMEF10 PRDM2 PRKCH PRPF40B PSD PTPN1 PTPRU PVR PWWP2B RAB26 RALGPS1 RASAL2 RFX2 RGS12
RHBG RICTOR RIF1 RIMS2 RNF148 RNF185 RNF213 ROBO4 RPGRIP1 RUNDC1 S100A5 S1PR4 SAMD7 SART1 SCN4A SCN5A SCN7A SCN8A SEC16B SELP SEMA3E SEMA6A SESN1 SETD5 SETDB1
SGPL1 SGSM1 SH3BP4 SLC18A2 SLC22A16 SLC22A8 SLC27A1 SLC31A1 SLC35D1 SLC35D3 SLCO4A1 SLIT1 SLURP1 SMG9 SMPD4 SNCAIP SNIP1 SNX25 SOCS2 SPAG1 SPARC SPATA21 SPATA4 SPRY2 SPRYD3
SPTBN5 SRP72 STON2 STX10 SUCLA2 SYVN1 TBXAS1 TCF25 TCTN1 TEKT3 TENM2 TEP1 TEX35 TG TINF2 TMCO4 TMEM67 TMPRSS13 TNNT2 TNS1 TNS3 TOP1MT TOR2A TP53BP2 TPRG1
TRIM36 TRIM42 TRMT61B TRO TRPM4 TTC29 TTC3 TUBGCP2 TYRO3 UBE2O UCKL1 UGP2 UHRF2 UQCRH USP54 UTP3 UTRN VN1R1 VPS39 WDR19 ZBTB1 ZBTB20 ZBTB7A ZNF202 ZNF25
ZNF266 ZNF487 ZNF519 ZNF536 ZNF571 ZNF606 ZNF646 ZNF677 ZNF709 ZNF800 ZNG1B ZYX

Gene list: BC-1
